Transcription factor: Esrrb (estrogen related receptor, beta) (part 2 of 5)
Species: Mus musculus
Database: UniBind robust binding sites
Method: ChIP-seq peaks with a well-placed motif match, within 1000 bases of a transcription start site; from most of the collection's experiments

Genes with a site, most supported first, continued:
Gm5353, Dnajb1, ENSMUSG00000003812, Prdx2, Rnaseh2a, Thsd8, Mylk3, Ist1, Rab4a, Msantd4, Tmem218, Robo4, ENSMUSG00000060380, ENSMUSG00000111686, Adpgk, Polr2m, Nmnat3, Stag1, Gm36957, Mirlet7g, Dcaf1, Mir128-2, Cmtm7, ENSMUSG00000052724, ENSMUSG00000098161,
Mir26a-1, Rpl7-ps9, ENSMUSG00000087390, ENSMUSG00000089443, Gm14769, Fam90a1b, Apoo, ENSMUSG00000098262, ENSMUSG00000081748, Fam199x, Sat1, Map3k15, Pdha1, ENSMUSG00000103067, Gm39590, Sgk3, Gm28065, ENSMUSG00000101754, Prss40, Plekhb2, Unc50, Coa5, ENSMUSG00000085965, Gm37198, Tns1,
ENSMUSG00000100562, Ccl20, Ugt1a5, Hes6, ENSMUSG00000101705, Elk4, Platr1, Gm5049, Gm37450, Rgs7, Vnn1, ENSMUSG00000090126, ENSMUSG00000111358, Slc16a10, Neurog3, Cisd1, Zfp280b, LOC139637955, Plpp2, ENSMUSG00000095615, ENSMUSG00000085779, Smim24, Gm4799, Chst11, Gm1559,
Gm16271, Atp2b1, Kcnc2, 9230105E05Rik, Usp15, ENSMUSG00000099088, C1d, Lgalsl, ENSMUSG00000081658, Ublcp1, Tbc1d9b, Hnrnpab, Sec24a, Carinh, Lyrm7, Atox1, Or5af2, ENSMUSG00000096745, Ndel1, Efnb3, Zbtb4, Ybx2, Haspin, Coro6, Nufip2,
Bltp2, Nme2, ENSMUSG00000093013, Ppp1r1b, Pgap3, Gm25106, Nr1d1, Cnp, Cavin1, Sost, Gm11659, Tlk2, Smarcd2, Pitpnc1, Gm11716, Gm11712, Btf3-ps13, Atp5pd, Foxj1, 6030468B19Rik, Cbr2, Gm28192, Adcy3, Wdcp, ENSMUSG00000069755,
3110053B16Rik, Gm6993, Ankmy2, Ppm1a, Gm8075, ENSMUSG00000088356, Fntb, Churc1, Sipa1l1, Mideas, Jdp2, Gm47863, Gm47139, Gm47042, Dync1h1, Gm35558, Tecpr2, Cinp, D230030E09Rik, Gm48869, Gm48889, Tbce, Gm47727, Zkscan3, H2bc22,
H2ac22, ENSMUSG00000106281, Gm11290, H1f3, Gm22452, H1f1, Prl3b1, Fars2, Lyrm4, Gcnt2, Edn1, ENSMUSG00000088203, Spin1, Gm10782, Gm47585, Fancc, Gm10775, ENSMUSG00000050334, Mtx3, Zbed3, ENSMUSG00000085340, ENSMUSG00000042590, Il6st, Fgf10, ENSMUSG00000086709,
Nim1k, ENSMUSG00000114369, Gm16741, Atxn7, Nudt13, ENSMUSG00000084942, Gm49098, Gm7565, Selenok, Gm49203, Gm15217, Cnih1, Otx2, Rnase11, Ang2, Ndrg2, Trdv3, Dad1, Abhd4, Oxa1l, Gja3, Nefl, Sucla2, Lrch1, Kcns2,
Zfp706, Gm26766, Gm16137, Efr3a, Adgrb1, ENSMUSG00000093340, Slc39a4, Or10ad1c, Or10ad1, Gm44579, Gm49442, Gm25999, Gm49484, Gm16537, Smagp, ENSMUSG00000005983, Ift38, ENSMUSG00000103481, Gm49451, Ciita, Thpo, Gm31583, Atp13a4, ENSMUSG00000097621, Tmem44,
Senp5, Tnk2, Ccdc191, Qtrt2, Zdhhc23, ENSMUSG00000076360, Usp25, E330011O21Rik, Krtap15-1, ENSMUSG00000116947, Ripk4, Ezr, Map3k4, 4732491K20Rik, Mir99b, Mir125a, Spaca6, ENSMUSG00000092799, Mirlet7e, Mapk8ip3, Pgap6, ENSMUSG00000118107, Rps10, Def6, Pim1,
Glp1r, ENSMUSG00000092571, Brd2, Gm18733, H2-Q3, Mdc1, Abcf1, Rcan2, Spats1, Ccnd3, Satb1, ENSMUSG00000103753, Ticam1, Slc25a41, Gm17168, Slc30a6, Rasgrp3, ENSMUSG00000088453, Sos1, Mta3, Epas1, Ppp1r21, Gm1976, Mtpap, Usp14,
Gata6, Cabyr, 4921533I20Rik, ENSMUSG00000097363, Epb41l4a, Reep5, Slc23a1, Ndufa2, Ik, Diaph1, C330018D20Rik, Prrc1, Smim3, Afg3l2, Nfatc1, Cndp2, Rttn, Mir6359, 4930481A15Rik, Men1, ENSMUSG00000095690, Tmem138, Cyb561a3, Gm50136, Psd,
Gm10197, Gm50394, Sephs1, Upf2, Gm37894, Gm13330, Arhgap21, Gm22879, Gm24134, Tbc1d13, Sh3glb2, Gm32316, Ptges2, ENSMUSG00000085599, Dab2ip, Gm13572, Scn9a, ENSMUSG00000082046, Abtb2, Lgr4, Zfp770, ENSMUSG00000103562, Capn3, Cdan1, Serf2,
Gm22953, ENSMUSG00000081888, Snord57, Gm23650, Gm23187, Idh3b, Adra1d, Ism1, ENSMUSG00000085071, ENSMUSG00000099304, Thbd, Cst8, Ninl, Ahcy, Gm28163, Rnf114, ENSMUSG00000092849, Mims2, Gid8, Tcea2, Ca3, ENSMUSG00000106584, Gm6639, Trpc3, Frem2,
1110032F04Rik, ENSMUSG00000086389, ENSMUSG00000104695, Anp32e, ENSMUSG00000097041, Gm43387, Sort1, Gm12523, Slc72a1, Bcar3, Hadh, Spata1, Gng5, Gm43859, ENSMUSG00000092822, ENSMUSG00000083872, ENSMUSG00000081592, Mir5106, Cdk5rap2, Cyp2j7-ps1, Podn, Hpdl, Kif2c, Lsm10, Gm12939,
Zfp362, Hdac1, Rps6ka1, Stpg1, Nipal3, Sh2d5, Padi4, Pdpn, Ciroz, Gm13071, Espn, Gm13174, Gm26918, Gm29254, Wdr86, Khk, ENSMUSG00000107036, Add1, Mir7036b, Gm42867, Trmt44, Grpel1, 2210406O10Rik, Gm40318, Bod1l,
Gm42575, Gm19060, Prdm8, Gbp8, Gbp9, Gbp4, Gm42657, Oas1a, Mir7032, Gm37415, Gm43034, Gm10382, Tmem248, ENSMUSG00000106476, Gm15409, Slc25a13, Gm20619, Asb15, Akr1b10, ENSMUSG00000107035, 8030453O22Rik, Trpv5, Mir196b, Hoxa10, Kdm3a,
Exoc6b, Eogt, Gm44065, Gm44044, Plxnd1, Atp6v1e1, ENSMUSG00000093023, Mrpl51, Ncapd2, Scnn1a, ENSMUSG00000107896, Bcat1, Mrps35, Gm44878, ENSMUSG00000109762, Sae1, Fkrp, Ceacam13, Psg25, Psg19, Gm23099, Dmac2, Gm45225, Prx, Pnkp,
Hsd17b14, LOC102637012, Aldh1a3, Nr2f2, Gm44688, ENSMUSG00000108603, Folh1, Me3, ENSMUSG00000092071, Usp35, Kctd21, Gm17931, Chrdl2, Rnf121, Xntrpc, Xndc1, ENSMUSG00000073867, Rps4l-ps, Zfp771, Cox6a2, Gm44650, 2310057M21Rik, ENSMUSG00000110115, Fuom, Gm26184,
Atp7b, Alg11, ENSMUSG00000097776, Wrn, Ppp2cb, Dctn6, Gm45349, ENSMUSG00000100706, Apela, Gm45886, Comp, Abhd8, Mrpl34, Nxnl1, Mir6769b, ENSMUSG00000087685, Cpne2, Cdh3, Has3, Cyb5b, Zcchc14, Pdgfd, Gm47963, Or10s1, Gm48294,
Gm47542, Gm47231, ENSMUSG00000111117, Acat1, Gm47175, Cyp1a1, Pml, Lctl, BC050972, ENSMUSG00000061390, ENSMUSG00000104273, Irak1bp1, Cish, Gm17040, Rassf1, ENSMUSG00000102300, Trex1, Als2cl, Tmie, Cck, Ss18l2, 9530059O14Rik, Tcaim, Tmem42, Gm9856,
Gm49323, Uba1, Rbmx, Snord61, Gm6446, Acot9, ENSMUSG00000087505, Zrsr2, Gm15227, ENSMUSG00000087677, Atp6v1h, Gm5523, Tmem70, Inpp4a, Creb1, Mir6352, ENSMUSG00000100744, Eif4e2, Ugt1a6b, Cdh20, ENSMUSG00000097648, Ptpn4, ENSMUSG00000101224, Zranb3, R3hdm1,
Cxcr4, Gm15849, Sox13, Nav1, Gm29529, Qsox1, Mpc2, Usp21, F11r, Fh1, Hhipl2, Ccdc170, Phactr2, Gm47710, Pde7b, ENSMUSG00000111227, Pald1, Macroh2a2, Bsg, Gm25794, Fstl3, Gpx4, Sppl2b, Lsm7, Gm47962,
Gm29807, Gm4792, Gm47524, Lgr5, Ptprr, Mir8104, Hsd17b6, Baz2a, Pan2, Inpp5j, ENSMUSG00000088250, Mtfp1, Ascc2, Ap1b1, Rasl10a, Dbnl, Zpbp, Spmip7, Gm12051, ENSMUSG00000092626, Acyp2, Pank3, Gm12147, Or2y10, Gfpt2,
Slc25a35, Kcnab3os, Sox15, Gm24029, Hic1, ENSMUSG00000106179, Crlf3, Mbtd1, Etv4, Wipi1, ENSMUSG00000075437, Rpl36-ps1, Slc25a10, ENSMUSG00000086929, Foxk2, Dnmt3a, Ncoa1, Lpin1, Mir3066, ENSMUSG00000113093, ENSMUSG00000113956, Gm31333, Strn3, Fancm, Daam1,
Dhrs7, Sptb, Gm35041, Gm47765, Susd6, Gm47941, Smoc1, Vrtn, Adck1, Gm5655, Foxn3, Golga5, ENSMUSG00000098709, Mir770, Gm26912, Aspg, ENSMUSG00000113546, Tmem196, Gpx6, H4c2, ENSMUSG00000075029, Aldh5a1, ENSMUSG00000086448, Dusp22, ENSMUSG00000085770,
Nqo2, Slc22a23, Fam217a, Gm49350, Gm49351, Gm8513, Cenpp, Nol8, Gadd45g, Arl10, Nsd1, Dbn1, Gm28760, ENSMUSG00000114490, Gm48245, Zfp457, Pcsk1, Ell2, ENSMUSG00000114125, Gm47216, ENSMUSG00000113379, Tmem171, Ndufs4, Gm17047, ENSMUSG00000114390,
ENSMUSG00000114875, Cacna1d, Tspan14, Gmfb, Gm30214, Lrp10, ENSMUSG00000115767, Ppp1r3e, Gm49117, Cpap, Parp4, Scara5, Tsc22d1, Ndfip2, Stk24, Prlr, ENSMUSG00000115355, Retreg1, Otulin, ENSMUSG00000115161, 1700084J12Rik, ENSMUSG00000096567, ENSMUSG00000115525, ENSMUSG00000115200, Pvt1,
ENSMUSG00000098998, Asap1, ENSMUSG00000100880, Gm9568, Plec, Lrrc24, ENSMUSG00000115920, Gga1, Nptxr, Gm49412, Pdgfb, Septin3, Pfkm, Dazap2, Gm35853, Zfp385a, Coro7, Dnm1l, Gm15651, Bex6, Pcnp, Gm49614, Mrps6, Slc5a3, Gm49711,
Fam243, ENSMUSG00000098733, Mir6964, Arid1b, Tmem242, Mas1, Mrpl18, Tcp1, ENSMUSG00000085705, Gm5091, Lnpep, Gm50433, Gm53023, Gm16275, Rpl3l, Meiob, Gng13, Ciao3, Haghl, Hba-ps4, ENSMUSG00000082741, Gm49741, Fkbp5, Tbc1d22bos, Mir7667,
Umodl1, Zfp414, Dxo, Whr1, Slc44a4, Atat1, Slc35b2, Tjap1, Ttbk1, Gpr108, Map4k3, ENSMUSG00000054957, Lrpprc, Ppm1b, 1110020A21Rik, C330024C12Rik, 4833419F23Rik, Gm50096, Odad2, Rbbp8, Gm50069, Gm6378, Mocos, ENSMUSG00000096804, Egr1,
Ctnna1, Snx24, Cd74, St8sia3os, St8sia5, ENSMUSG00000073532, A330094K24Rik, Gm50416, ENSMUSG00000117739, Majin, Map4k2, Plaat3, ENSMUSG00000117700, Mpeg1, Zfand5, ENSMUSG00000096796, ENSMUSG00000100075, Gm9895, Dkk1, Gm22082, Hectd2, Exoc6, Aldh18a1, Cpn1, Cwf19l1,
Scd2, ENSMUSG00000117848, Pdcd11, Atp5mk, ENSMUSG00000118369, Spmip5, ENSMUSG00000102196, ENSMUSG00000065644, Gm13568, Snhg7os, Zbtb43, Serping1, Mapk8ip1, Alkbh3os1, Mrps5, Mall, Gm14282, Gm14281, Naa20, Gm14114, Kif3b, Myh7b, Gm14224, Mir7685, Znfx1,
Zfas1, Gm25878, ENSMUSG00000098430, 4930470P17Rik, Mc3r, Gm14393, Eef1a2, Srms, Ca13, ENSMUSG00000048106, Platr10, ENSMUSG00000089077, Gm27811, Rab25, Sema6c, Ciart, Sycp1, Ppm1j, Ampd2, ENSMUSG00000088185, Clcc1, Gm43749, Dph5, A930005H10Rik, Rtca,
Ank2, Adh5, Rap1gds1, 4930503B20Rik, Gm43314, Asph, ENSMUSG00000092724, Spaca1, Rusc2, Tmem38b, Klf4, ENSMUSG00000086470, Inip, ENSMUSG00000086139, Raver2, Coa7, Rnf11, Agbl4, Prdx1, Atp6v0b, 2610528J11Rik, Epha10, Tinagl1, Mtfr1l, Padi3,
Padi2, ENSMUSG00000103366, ENSMUSG00000082195, Miip, Ubiad1, Spsb1, Sri, Dmtf1, A630072M18Rik, Hadha, Hadhb, Mapre3, Gm43809, Letm1, Jakmip1, Evc, Evc2, ENSMUSG00000107193, Gm42555, Lcorl, ENSMUSG00000105459, Fam114a1, Mir574, Chrna9, Kctd8,
ENSMUSG00000093129, Clock, Gm7467, Ppat, Paics, Ppbp, Rchy1, Thap6, Zfp326, Gm15788, 1700028D13Rik, ENSMUSG00000105735, Acacb, Tchp, Tesc, Gm30657, Lhx5, Lhx5as1, Ddx54, Rita1, Acad10, Brap, Pptc7, Bcl7a, ENSMUSG00000087336,
ENSMUSG00000104830, Chchd2l2, Mir7228, Abhd11, Gm43372, Trip6, ENSMUSG00000105787, ENSMUSG00000104668, Micall2, Sdk1, Ap5z1, ENSMUSG00000097287, Zkscan5, Vps50, Met, Ndufa5, Fscn3, Gcc1, Ccdc136, Cep41, Cald1, Nup205, Or2r3, Zfp777, Zfp775,
Cycs, 5430402O13Rik, Gm8038, Gprin3, Gm43292, Gm44175, Gm15475, Spr-ps1, Sfxn5, Nat8f5, Nat8f6, Nat8f4, Cfap100, Aldh1l1, Foxp1, ENSMUSG00000100219, Lmcd1, Irak2, ENSMUSG00000101191, Gm44013, Sinhcaf, Zfp954, Zfp541, Slc1a5, Mir3100,
Eml2, Gm44943, Mir3101, 2310022A10Rik, Hnrnpl, ENSMUSG00000083669, Mag, ENSMUSG00000108575, Zfp536, Zfp936, Zfp473, ENSMUSG00000109198, Klf13, Gm44758, Slco3a1, Mrps11, Mrpl46, Polg, ENSMUSG00000108599, ENSMUSG00000082954, ENSMUSG00000109194, ENSMUSG00000084462, ENSMUSG00000108764, P4ha3, Tomt,
Ric3, Dennd2b, Ampd3, Uqcrc2, Vwa3a, Gm44661, ENSMUSG00000053358, Gm44663, Gm30928, ENSMUSG00000108760, 1700008J07Rik, Tgfb1i1, Ate1, Gm44647, Dhx32, Tspan32, Nap1l4, Shank2, ENSMUSG00000073778, Map2k7, Gm49320, Erich1, ENSMUSG00000074461, Gm21769, Tcim,
Plekha2, ENSMUSG00000110148, Ash2l, Gsr, ENSMUSG00000097442, Gm38414, Asah1, Dctd, Spcs3, Klhl26, ENSMUSG00000101854, Gm35256, Ocel1, Calr3, Ucp1, Mir8111, Calr, Hook2, Gm25506, ENSMUSG00000110386, Snx20, Cngb1, Terb1, B3gnt9, Nudt7,
Wwox, Mvd, Taf5l, Nrp1, Mir1903, 1700019J19Rik, Chordc1, Zfp558, Or7e177, Prkcsh, Odad3, ENSMUSG00000094627, Bmper, Or8g51, Gm16536, ENSMUSG00000111669, Ubl7, Arih1, Pkm, Uaca, Gm34105, Slc24a1, Bnip2, Gm28731, ENSMUSG00000096160,
Ccpg1, Pierce2, Sack1b, Ube3d, ENSMUSG00000100337, Tbc1d2b, Tmem108, Gm17118, Rbm6, Usp19, Dhx30, ENSMUSG00000111639, Higd1a, ENSMUSG00000111079, Ezhip, Syp, Ebp, Ftsj1, Phka1, Abcb7, Acsl4, ENSMUSG00000081222, Bclaf3, Stau2, Gm37067,
Dst, Neurl3, Gm15457, Npas2, ENSMUSG00000101299, Dnah7b, Gm31812, Gls, Raph1, ENSMUSG00000101387, Wnt10a, Akp-ps1, Alppl2, Gm15376, Stk25, Gm28536, Gin1, Gm37920, Gm38301, Yod1, Rassf5, Rab29, Syt2, Gm26783, Camsap2,
Brinp3, Gm29514, Uap1, Gm37748, Gm37950, Susd4, B430219N15Rik, Cited2, Eya4, Lama2, Gm8055, ENSMUSG00000112376, Unc5b, Gm47028, ENSMUSG00000082234, Gatd3a, Agpat3, Pdxk, Mbd3, Abhd17a, Amh, Apba3, Mrpl54, Tle5, Nr1h4,
Slc25a3, Gm32468, Snrpf, 4933408J17Rik, Gm23105, 1700010J16Rik, Tbc1d15, Gm8942, Taf7l2, ENSMUSG00000104443, Gns, Tafa2, Inhbe, ENSMUSG00000084347, Spred2, Vps54, Gabrb2, Gm16170, Gm12185, Tgtp1, Or2y17, Rasgef1c, Cdkl3, ENSMUSG00000086395, Shroom1,
Gm74490, Sh3bp5l, ENSMUSG00000072898, Gm45605, Vamp2, Tnfsf13os, Slc25a11, Rnf167, Fam222b, Nek8, Tlcd1, Unc119, Slfn9, Rasl10b, Mrm1, Dynll2, Srsf1, Dlx3, Ttll6, Cbx1, ENSMUSG00000081249, Cdk5rap3, D030028A08Rik, Arhgap23, Arl5c,
ENSMUSG00000091478, Kcnh4, Mir6929, Tmem106a, Plcd3, Acbd4, Fmnl1, Kansl1, Gm11639, Gm11649, Sox9, Kctd2, Nt5c, Unc13d, Rnf157, Prcd, Gaa, Aspscr1, Csnk1d, Gm48607, Rnaseh1, Trappc12, Dld, Etv1, 1700031P21Rik,
Wdr89, Max, Acot3, Irf2bpl, Chga, 5033406O09Rik, Rnu7-ps1, ENSMUSG00000113241, Actn2, Cdk13, Gm26172, Stard3nl, Gm42683, Pgbd1, ENSMUSG00000085788, ENSMUSG00000105839, Gm48161, Tmem14c, Rnf182, Gm22960, Ptpdc1, Ror2, Platr25, Fam240b, Slc12a7,
Gm5626, Vcan, Tnpo1, Gm54655, Nln, Sgtb, AI197445, Gm48265, Hmgcs1, Mnd1-ps, Kcnma1, Slmap, 1700024G13Rik, Ercc6, ENSMUSG00000115523, Gm15512, Ccser2, Ghitm, Pspc1, Tnfrsf19, Kctd9, ENSMUSG00000114621, Stc1, Chmp7, ENSMUSG00000090674,
Slc25a32, Dcaf13, Col14a1, Dennd3, Them6, Gsdmd, Zfp707, Vps28, Kctd17, Micall1, Gm59337, ENSMUSG00000116125, ENSMUSG00000069439, Cenpm, ENSMUSG00000098745, ENSMUSG00000115931, Nup50, Ppara, Pim3, ENSMUSG00000115916, Slc38a1, Cacnb3, ENSMUSG00000092014, I730030J21Rik, Nr4a1,
Cbx5, Nudt16l1, Gm16861, Gm49549, Rmi2, Mpv17l, Gm6440, Gm6557, Tmem41a, Mir8095, Adprh, ENSMUSG00000097576, BC016579, Rwdd2b, Tiam2, Mir5125, Eci1, Nherf2, Spsb3, Nubp2, Unkl, Luc7l, Gm50007, Gm50275, Ggnbp1,
Gm50250, Tff2, Rsph1, Zfp799, Ly6g5c, H2-Q1, H2-Q4, ENSMUSG00000079505, Pou5f1, H2-M3, ENSMUSG00000092601, Gm49834, Pex6, Guca1b, Safb2, Lama1, Dpy30, Cebpzos, Arhgef33, Gm10190, ENSMUSG00000117611, Gm22593, Gm27038, Arhgap12, Abhd3,
4930563E18Rik, Reep2, Dnd1, Rnf14, ENSMUSG00000046487, Hsd17b4, Synpo, Csnk1a1, Txnl1, Wdr7, Zfp532, Smad4, ENSMUSG00000088144, Rbfaos, Hsbp1l1, Chka, Gstp1, Rbm4, Drap1, AI837181, Fam89b, Znrd2, Gm50387, Ltbp3, ENSMUSG00000098865,
Fau, Pygm, Fth1, Zfp91, Lpxn, Gm44505, Tjp2, Rpl31-ps20, Hhex, Gm38345, Mxi1, Dusp5, Gm16299, Prdx3, Echdc3, Celf2, Prkcq, Ankrd16, Plxdc2, 4930426L09Rik, Pip4k2a, Pax8, Surf6, ENSMUSG00000085742, Gm13490,
Ccdc148, Gca, Gad1os, Gm28309, ENSMUSG00000082028, Large2, Slc35c1, ENSMUSG00000081010, Arl14ep, ENSMUSG00000108891, Ccdc32, Tubgcp4, Zscan29, Pdia3, Catsper2, Gm14018, Usp8, Fahd2a, Gm29010, Mertk, Slc20a1, Slc4a11, Cenpb, Mavs, Kif16b,
ENSMUSG00000081450, Gzf1, Sun5, Myl9, ENSMUSG00000074629, Blcap, Fitm2, ENSMUSG00000053353, Snx21, Acot8, Zswim3, Zmynd8, ENSMUSG00000087648, Rbm38, Gm20490, Npepl1, B230312C02Rik, Ogfr, Birc7, Nkain4, Gm14341, Pcmtd2, Tpd52, Gm16093, Hltf,
Gm37136, Lrrc31, Gm38034, ENSMUSG00000104831, Clrn1, Mbnl1, Gm16129, ENSMUSG00000103718, Sfrp2, Bcan, Ints3, S100a13, S100a1, H4c14, Igsf3, Gm43134, Dennd2c, Kcnd3, Kcnd3os, Dennd2d, Sypl2, ENSMUSG00000105961, Mettl14, ENSMUSG00000105116, Gm42525,
Gm43355, Pla2g12a, Gm43522, Ppp3ca, Gm43408, Gm25627, Ssx2ip, ENSMUSG00000064731, Chchd7, Gm24337, Rps11-ps3, ENSMUSG00000089323, Aco1, Aqp3, Fam219a, Dnai1, Trmo, Gm12434, Gm26424, Tal2, Gm22300, Pakap, ENSMUSG00000083834, Lpar1, Nfib,
Sh3gl2, Gm55858, Gm27521, Pgm1, C130073F10Rik, Rab3b, Tesk2, Rpl36-ps8, ENSMUSG00000070834, B4galt2, Guca2a, Gm22154, Ndufs5, Eva1b, Map7d1, Tmem35b, Azin2, Ptp4a2, Pef1, Sdc3, Matn1, A930031H19Rik, Gmeb1, Nr0b2, Paqr7,
Rcan3, Gm37583, Capzb, Epha2, Fam131c, Efhd2, Gm29367, ENSMUSG00000094320, Park7, Gm13090, ENSMUSG00000084987, Adam22, Dnd1-ps, ENSMUSG00000105987, Tomm7, Tyms, Agbl5, Ywhah, Nop14, Grk4, Gm7854, Fgfbp1, Qdpr, Sod3, Klf3,
Gm43280, Fryl, Gm34728, Cox18, Mir1961, ENSMUSG00000089809, ENSMUSG00000087791, Ttc28, Ccdc121rt2, Cox6a1, ENSMUSG00000107288, ENSMUSG00000094377, C330018A13Rik, Fbxo21, ENSMUSG00000088085, Gm9754, Gm43052, ENSMUSG00000107322, Wbscr25, Alkbh4, Ap1s1, Zkscan1, Gm43338, Grifin, Gm42503,
Bhlha15, ENSMUSG00000106473, Rpa3, Umad1, Gm45062, ENSMUSG00000098767, Kcnd2, Gm5301, Fezf1, Exoc4, Gm1401, Stmp1, Hoxa11, ENSMUSG00000086427, ENSMUSG00000098435, ENSMUSG00000098717, Pyurf, Igkv10-94, Eif2ak3, Spr, Cct7, Pradc1, Add2, Copg1, Uba3,
ENSMUSG00000084547, Or13a1, C1rl, Mir3098, ENSMUSG00000106755, Parp11, Rhno1, Borcs5, Gprc5a, ENSMUSG00000085355, ENSMUSG00000085039, Ppp6r1, Epn1, Aurkc, Gm5996, Kptn, Mir330, Nectin2, Zfp109, Arhgef1, Rabac1, Lipe, Snrpa, Actmap, Dmkn,
Gm44662, Gm44837, Klk1b24, Kcnc3, ENSMUSG00000109491, Tsg101, Igf1r, Gm44888, Chaserr, ENSMUSG00000089391, Pex11a, Wdr93, Tmem135, Gm44995, Gm44861, Gm45222, Sytl2, Ddias, Omp, Coa4, Lamtor1, Trpc2, Or51u1-ps1, Gm45374, Apbb1,
ENSMUSG00000086414, Tmem41b, Swap70, Zbed5-ps, Bmal1, Tnrc6a, Pagr1b, Qprt, Zfp747l1, ENSMUSG00000108479, Fus, Jakmip3, Mtg1, Ifitm2, Gm45717, Cd81, Shcbp1, ENSMUSG00000108941, Plpbp, ENSMUSG00000091154, Rbpms, Ppp1r3b, Mtmr7, Ufsp2, Sh2d4a,
Hsh2d, Fam32a, Tmem184c, Smad1, Otud4, ENSMUSG00000092826, Gm45428, Slc6a2, Gm45774, ENSMUSG00000110524, Nup93, Herpud1, Gm15890, Gm31036, Ndrg4, Cmtm4, Zdhhc1, Sntb2, Wdr59, Syce1l, Mlycd, Gse1, Cox4i1, Emc8, Gm27021,
Gm26815, Gm26784, Chmp1a, Spata33, ENSMUSG00000092896, Mir7081, Ap1m2, Kank2, Gm48478, Dpy19l1, Tmem225, ENSMUSG00000110773, Mpzl2, Gm22659, Cfap68, Pstpip1, Rps11-ps1, Hexa, 2300009A05Rik, Gm16759, Hacd3, Fbxl22, Gm37660, Rab27a, Gnb5,
ENSMUSG00000111348, Gm27210, ENSMUSG00000065037, C920006O11Rik, Gm46146, Hmgn3, Gm29054, Dipk2a, Mrps22, Sema3b, Prss42, Gm47875, ENSMUSG00000111532, 4930520O04Rik, Azi2, Gm47043, Gm47134, Zdhhc3, Pcsk1n, Rhox11-ps3, Phf6, Atp2b3, Dusp9, Gm25520, Morf4l2,
ENSMUSG00000081349, Rps6ka3, Adhfe1, Sbspon, Rab23, Zfp451, ENSMUSG00000102231, Gm16152, Rnf149, Mrps9, ENSMUSG00000094497, Gm18303, Slc40a1, Gm37242, Maip1, Tyw5, ENSMUSG00000101151, Sgo2a, Gm4319, Ankzf1, Atg9a, Dnpep, Speg, Gm15182, C030007H22Rik,
Col6a3, Ndufa10, Zcchc2, Gm7160, Nucks1, Slc45a3, Nuak2, Ptprv, Gm5837, Gm19891, Ivns1abp, ENSMUSG00000100954, Arpc5, Rgl1, Xpr1, Gm37848, Prdx6, Atp1b1, 4933439K11Rik, Drc8, Tfb2m, Cnst, Cdc42bpa, Lefty2, ENSMUSG00000103722,
Enah, Gm34882, Iars2, Gm37785, Hsd11b1, G0s2, Fbxo30, ENSMUSG00000097007, Gm48697, 4930455C13Rik, Tbpl1, LOC139637970, Clvs2, Gm15939, Gm47485, Gm16210, Gm36173, Gm36595, Sh3rf3, ENSMUSG00000055958, Chst3, Lrrc20, D830039M14Rik, Aifm2, Bcr,
Cabin1, Derl3, Smarcb1, Pttg1ip, Gm48178, ENSMUSG00000112641, Rrp1, 2310011J03Rik, Uqcr11, Gm29093, Matk, Nfyb, Nuak1, Gm48476, ENSMUSG00000065005, Bltp3b, Gm25390, Mir1931, Ntrn4it1, Nr2c1, Gm48882, Gm47600, 4930556N09Rik, Gm30262, 1700006J14Rik,
Lemd3, ENSMUSG00000111926, Tsfm, ENSMUSG00000098057, Nxph4, Pisd-ps1, Nefh, Tbrg4, Upp1, Rpsa-ps3, Bcl11a, Gm12092, Rtn4, Ranbp17, ENSMUSG00000064577, Zfp454, Trappc2b, ENSMUSG00000088231, Tnip1, ENSMUSG00000106175, Guk1, Specc1, Zswim7, Ttc19, ENSMUSG00000086490,
Kcnab3, Acap1, Fbxo39, Pafah1b1, Dph1, Rtn4rl1, Slc43a2, Timm22, Proca1, Dhrs11, 4930502E09Rik, Gdpd1, ENSMUSG00000098925, ENSMUSG00000105115, ENSMUSG00000081304, ENSMUSG00000085586, ENSMUSG00000093004, Mien1, Zpbp2, Krt10, Gm11617, Arhgap27, ENSMUSG00000081965, Cyb561, Gm9910,
Cog1, Grin2c, Snhg20, ENSMUSG00000088529, Mir6516, Fscn2, Ccdc57, ENSMUSG00000111889, 1700022H16Rik, ENSMUSG00000097627, Gm36495, Odc1, Gm22748, Gm49330, Gm49690, ENSMUSG00000116606, 5830428M24Rik, Gm18030, 3110056K07Rik, Six4, Dpf3, Tmed10, Batf, Flvcr2, Gm40893,
Prima1, Gm47648, Glrx5, ENSMUSG00000113722, Papola, ENSMUSG00000082362, Cyp46a1, Mir1906-1, ENSMUSG00000098617, Ppp1r13b, 9230104M06Rik, Rapgef5, Akr1c18, Gm48374, Lgals8, B3galnt2, Sfrp4, H2bc12, Gm11314, ENSMUSG00000104750, H4c1, ENSMUSG00000085603, Serpinb1a, ENSMUSG00000088573, Eci2,
ENSMUSG00000114329, Elovl2, Phactr1, Gfod1, Gm33958, Bicd2, Gm37872, Gm43262, Ubqln1, ENSMUSG00000113459, Gm47469, Slf1, 2210408I21Rik, Crhbp, ENSMUSG00000097828, Cenpk, Rgs7bp, Ercc8, Ndufaf2, Gm15290, Gm49496, ENSMUSG00000074650, 1700084D21Rik, Gm8396, Usp54,
ENSMUSG00000089887, ENSMUSG00000098609, Tasor, Gm18760, Rft1, Cgrrf1, ENSMUSG00000061510, Gch1, Rnase6, Gm23758, Trav18, Slc7a7, Haus4, Ctsg, Gm8971, Gata4, Xkr6, Cdca2, Zc3h13, Wbp4, Elf1, Tdrd3, Gm22970, Ednrb, Gm24207,
Spry2, Gm48999, Tpm3-rs7, Dzip1, Gm49031, Dock9, Ubac2, ENSMUSG00000102112, Prkaa1, Lifr, Skp2, C1qtnf3, Zfr, 1810049J17Rik, Gm49284, Gm22353, Gm18094, Ly6k, Nrbp2, Adck5, Gm49413, Myh9, Gm22107, Txn2, H1f0,
Gm49544, Baiap2l2, ENSMUSG00000058357, Shisa8, Gm49429, ENSMUSG00000116338, Prr5, Fbln1, Gm49539, Gm49472, Sco2, Rabl2, Redic1, Senp1, ENSMUSG00000097150, 4930578M01Rik, Mcrs1, 1700120C14Rik, Aaas, Gm36246, Pam16, Iglc1, 1300002E11Rik, Ncbp2, Ncbp2as2,
Pigx, Cep19, ENSMUSG00000091997, Slc49a4, Phldb2, Zbtb11, Tomm70a, Gm22769, Gm32865, Bach1, Gm33255, ENSMUSG00000116553, 4931406G06Rik, Tmem50b, Sim2, Gm49620, Pigp, Ttc3, Kcnj6, B3galt5, ENSMUSG00000023809, BC002059, Gm6712, Grep1, Paqr4,
Elob, ENSMUSG00000117488, Metrn, Pdia2, ENSMUSG00000087693, Cdkn1a, Rps2-ps8, H2-DMa, Agpat1, Vwa7, ENSMUSG00000092219, 2410017I17Rik, H2-T7, Clic5, Gtpbp2, Cul9, Cul7, Rpl7l1, Bicral, Gm21981, ENSMUSG00000117111, Arrdc5, Uhrf1, Dus3l, Gm25102,
Gm19696, Six3os1, ENSMUSG00000098323, Socs5, ENSMUSG00000096528, Mkx, ENSMUSG00000117356, Fzd8, Gm50035, ENSMUSG00000095437, Camk4, ENSMUSG00000097710, Fam13b, Kdm3b, Gm10544, ENSMUSG00000118117, Spink1, Spink14, Mcc, Cdo1, ENSMUSG00000117765, Oacyl, Cidea, B430212C06Rik, Ndufv1,
Gstp3, Lrfn4, Rbm4b, Dpp3, Tmem151a, Mir192, Mir194-2, Plcb3, Nudt22, Trpt1, Bscl2, Ms4a4d, ENSMUSG00000051548, Carnmt1, 2410080I02Rik, ENSMUSG00000076300, Marchf5, Mir8091, ENSMUSG00000117728, Loxl4, Sema4g, 6720468P15Rik, ENSMUSG00000086670, Camk1d, Tubb4b,
Rnf208, Phpt1, Slc2a6, Slc27a4, Prrx2, ENSMUSG00000090157, Mir1954, Ttc16, Gapvd1, Rab14, Mrrf, Rbm18, ENSMUSG00000081496, Gm13504, Tank, Rapgef4, Map3k20, ENSMUSG00000092851, Wipf1, ENSMUSG00000092825, Zdhhc5, ENSMUSG00000081041, Celf1, Rapsn, Slc39a13,
Pacsin3, Gm13889, Apip, Pdhx, Mpped2, Bdnf, Gm13940, Fmn1, ENSMUSG00000085448, Thbs1, Gm13986, Pak6, Ap4e1, Mal, Rpl23a-ps4, Gm14133, Snph, Tmem74b, Oser1, Ttpal, Snai1, Gm14260, ENSMUSG00000086970, Gm14271, Ctcfl,
ENSMUSG00000087382, Zfp512b, Pkia, Fabp12, Ythdf3, Tnik, Zfp639, Pex5l, Bltp1, Gm5148, Slc25a31, Abhd18, 6430590A07Rik, Gm5846, Naa15, 1700007F19Rik, ENSMUSG00000104586, Med12l, 4931440P22Rik, Mlf1, Gm3513, Gm37855, Slc50a1, Shc1, Crct1,
Cgn, Gm38227, Nudt17, Gm43256, Ddx20, Wdr77, Gm42890, Gm17954, Agl, Cnn3, A730020M07Rik, ENSMUSG00000106130, Slc44a5, Pip4p2, Decr1, Prdm13, Fbxl4, Klhl32, ENSMUSG00000087316, Tzmp1, Topors, ENSMUSG00000087623, Phf24, Hint2, Grhpr,
Bspry, Gm11214, 2310002L09Rik, Ttc39b, Cntln, Saxo1, ENSMUSG00000085108, Slc24a2, Gm12681, Cachd1, Elavl4, Nasp, Zswim5, Dynlt4, Btbd19, Gm12841, Rimkla, ENSMUSG00000087307, Fhl3, Dnali1, Snip1, Col8a2, Gjb5, Trim62, Ak2,
Hcrtr1, Nkain1, ENSMUSG00000083368, Wasf2, Gm12985, Gm22523, Hmgn2, Rhd, Il22ra1, ENSMUSG00000083326, Ubr4, ENSMUSG00000086960, Mfap2, Fhad1, Agtrap, Mad2l2, Srm, Slc2a7, Ca6, Camta1, Gm13096, Lrrc47, Gabrd, Cfap74, Tmem278,
Dvl1, Gm21083, ENSMUSG00000067719, Rheb, Gm43433, Mir1960, Gm43312, Pisd, ENSMUSG00000092275, Nat8l, Gm43457, Gm42507, Ppp2r2cos, Gm20052, Rab28, Gm43114, Gm40304, Gm43323, Guf1, ENSMUSG00000107291, Mir5098, Hnrnpd, Enoph1, Gm36793, Gm43272,
Lrrc8d, Dgkq, Idua, Gm26953, ENSMUSG00000098395, Kctd10, Ube3b, Oasl1, Gm13822, Cabp1, Srsf9, Srrm4, ENSMUSG00000041512, ENSMUSG00000106991, Naa25, Myl2, Kdm2b, Gm43661, Rcc1l, B230377A18Rik, Limk1, ENSMUSG00000098131, Get4, Fbxl18, Mtus2,
Slc7a1, Gm20714, Gm26736, Pon2, 1700019G24Rik, Asns, Coxfa4, Cped1, Mir182, Podxl, Gm23435, Mrps33, Creb5, Wipf3, Nt5c3, Vmn1r4, Tmem150a, Vamp8, Retsat, Kcmf1, Nagk, Fbxo41, ENSMUSG00000108010, Gm38167, Raf1,
ENSMUSG00000107578, Acrbp, 4921513H07Rik, Klrb1a, Gm34391, Gm10400, Sox5os4, Smco2, ENSMUSG00000084654, Vmn1r86, ENSMUSG00000087371, Timm50, ENSMUSG00000109307, AW146154, Gm20449, Klk11, Syt3, Prmt3, Nipa1, Gm44718, Pgpep1l, Mctp2, Gm5335, Gm30075, Gm45005,
Mir7234, Abhd2, Gm44851, Bnc1, ENSMUSG00000052779, ENSMUSG00000085080, Prss23, Tmem126b, Dlg2, Dnajb13, Stard10, Stim1, Trim68, Gm45527, Or51f1d, ENSMUSG00000089306, ENSMUSG00000099803, Far1, Gm45151, Gm45112, Polr3e, Ndufab1, Mir7059, Gm57854, Mvp,
Itgal, Gm39090, Fbxl19, ENSMUSG00000108402, Mir3103, Nsmce4a, Pstk, Cdhr5, ENSMUSG00000101360, Pex11g, ENSMUSG00000074485, Lrrc8e, Timm44, 4833411C07Rik, ENSMUSG00000109291, ENSMUSG00000108847, Kbtbd11, Slc25a15, 1810012K16Rik, Gm45646, Pofut3, 5430403N17Rik, Mtus1, Casp3, Primpol,
Gm45864, Hdnr, Galnt7, Mfap3l, ENSMUSG00000109930, Cpe, Zfp930, Mvb12a, Slc27a1, Gm45574, Gm45602, Gm5354, Rln3, Rfx1, Mir181c, Mir181d, Dnaja2, Lonp2, Polr2c, Pard6a, Gm45888, Cog4, Sf3b3, ENSMUSG00000084808, Fa2h,
Znrf1, Zdhhc7, A130014A01Rik, Gm17786, Aprt, 4930567H12Rik, A730098A19Rik, Pcnx2, Birc3, ENSMUSG00000077614, Mir7650, Gm24546, Kri1, Angptl8, 1810064F22Rik, Dpy19l2, Igsf9b, ENSMUSG00000111771, Stt3a, Gm26787, Olfr908, ENSMUSG00000111511, Oaf, Usp2, Nlrx1,
Slc37a4, Foxr1, Upk2, Tmem25, Gm48702, Rab39a, Crabp1, ENSMUSG00000084540, ENSMUSG00000095738, Rora, Gm47233, Gm37663, Myo5c, ENSMUSG00000087052, ENSMUSG00000088908, Adamts7, ENSMUSG00000111258, Amotl2, Gm5627, Nudt16, Ppm1m, Alas1, Gm33564, Grm2, Slc38a3,
Bsn, Gm37230, Gm37247, Usp4, Gm37714, ENSMUSG00000103785, Gm23377, Ccdc12, Prss43, ENSMUSG00000089082, Mlh1, Gm43236, Ubp1, Myrip, Zfp445, Gm14549, Rhox11, Xpnpep2, Aifm1, Pdk3, Gm14810, ENSMUSG00000098968, Chm, BC065397, Slc25a53,
Kdm5c, Cdkl5, Scml2, ENSMUSG00000101223, Fam168b, ENSMUSG00000095944, ENSMUSG00000090243, Myo1b, Plcl1, 1700066M21Rik, 4930558J18Rik, Ino80d, Ino80dos, Slc11a1, Prkag3, Ihh, Gm37744, Ap1s3, ENSMUSG00000101483, Spata3, B3gnt7, Gm28626, Snora75, Twist2, Mterf4,
Gm28535, Sctr, Pigr, Mapkapk2, Plekha6, Mybph, Adora1, Dennd1b, Gm37045, Gm5532, Gm28693, Gm23528, Pigc, Gm38304, Gm37767, Fcrla, Tagln2, Gm37280, Adss2, Stum, Cnih4, Ccdc185, 5033404E19Rik, Gm37691, Pcmt1,
Grm1, Utrn, Stx11, Fuca2, Arfgef3, Gm32926, Gm4922, Ahi1, Aldh8a1, ENSMUSG00000044268, Akap7, Lama4, Sobp, 9030612E09Rik, Ascc3, Ccdc138, Ddit4, Vsir, ENSMUSG00000048185, Ank3, Gm20609, Gm5134, Slc19a1, Tspear, Lrrc3,
Icosl, C2cd4c, Adamtsl5, ENSMUSG00000089228, Zfr2, Tbxa2r, Polr3b, Gm19989, 2310039L15Rik, Gm47708, Gm33981, Gm34574, Glipr1, 1700030O20Rik, 4930579P08Rik, Naca, Coq10a, Zc3h10, Sfi1, Gm11947, Morc2a, Sec14l4, Sec14l2, Gm11960, Gas2l1,
ENSMUSG00000064746, Cep68, Fancl, ENSMUSG00000068314, Snrnp25, Gm12117, Ccng1, Gm12162, Mapk9, Xtbd1, Tcf7, Vdac1, Sowaha, ENSMUSG00000054450, Slc22a4, Slc36a1, ENSMUSG00000088950, Rps13-ps5, Ncor1, Lrrc75a, Mmgt2, Mir467f, Gm12316, Pfn1, Gm12319
